# MP_ABNORMAL_HEPATOCYTE_MITOCHONDRIAL_MORPHOLOGY

Organism: Mus musculus
Source: MSigDB 2026.2.Mm, Mammalian Phenotype Ontology

any structural anomaly of the semiautonomous, self replicating organelles in the hepatocytes

Members (30):
- Rgn (regucalcin)
- Aass (aminoadipate-semialdehyde synthase)
- Gfer (growth factor, augmenter of liver regeneration)
- Pptc7 (PTC7 protein phosphatase homolog)
- Gstz1 (glutathione transferase zeta 1 (maleylacetoacetate isomerase))
- Dguok (deoxyguanosine kinase)
- Mpv17 (MpV17 mitochondrial inner membrane protein)
- Acsm3 (acyl-CoA synthetase medium-chain family member 3)
- Abcg2 (ATP binding cassette subfamily G member 2 (Junior blood group))
- Cox14 (cytochrome c oxidase assembly protein 14)
- Serac1 (serine active site containing 1)
- Bpnt1 (3'(2'), 5'-bisphosphate nucleotidase 1)
- Hmgcl (3-hydroxy-3-methylglutaryl-Coenzyme A lyase)
- Slc13a5 (solute carrier family 13 (sodium-dependent citrate transporter), member 5)
- Fah (fumarylacetoacetate hydrolase)
- Polg (polymerase (DNA directed), gamma)
- Bcs1l (BCS1 homolog, ubiquinol-cytochrome c reductase complex chaperone)
- Hadha (hydroxyacyl-CoA dehydrogenase trifunctional multienzyme complex subunit alpha)
- Pex11a (peroxisomal biogenesis factor 11 alpha)
- Pdss2 (prenyl (solanesyl) diphosphate synthase, subunit 2)
- Mmut (methylmalonyl-Coenzyme A mutase)
- Sesn2 (sestrin 2)
- Hint2 (histidine triad nucleotide binding protein 2)
- Ghitm (growth hormone inducible transmembrane protein)
- Acad8 (acyl-Coenzyme A dehydrogenase family, member 8)
- Iqgap2 (IQ motif containing GTPase activating protein 2)
- Them4 (thioesterase superfamily member 4)
- Cluh (clustered mitochondria homolog)
- Ptcd1 (pentatricopeptide repeat domain 1)
- Sucla2 (succinate-Coenzyme A ligase, ADP-forming, beta subunit)

Exact source: MP:0014341
